Gene list: PMC6360698 F2
Species: Homo sapiens
Database: Enrichr library PFOCR Pathways 2023
Study: PMC6360698
Set type: genes read from a pathway figure of a published paper
Resource: https://pfocr.wikipathways.org/

Genes (23):
CD14, FADD, IRAK4, IRF3, MKKS, MTOR, MYD88, PDK1, SMAD1, SMAD2, SMAD3, SMAD4, SMAD6, SMAD7, TAB1, TAB2, TBK1, TLR2, TLR4, TRADD, TRAF2, TRAF3, TRAF6
